TLR9 (Homo sapiens): relations recorded in curated interaction databases

TLR9 interacts with ABCB9 (BioGRID) [PMID 33961781]; ABCD4 (BioGRID) [PMID 33961781]; ACTG1 (BioGRID) [PMID 30277474]; ADCY3 (BioGRID) [PMID 33961781]; BSCL2 (BioGRID) [PMID 30277474]; BTK (BioGRID/HPRD) [PMID 12724322]; CLGN (IntAct/BioGRID) [PMID 21903422]; CNPY3 (BioGRID) [PMID 33961781]; DIPK1A (BioGRID) [PMID 33961781]; DNAJC18 (BioGRID) [PMID 33961781]; GSK3A (IntAct/BioGRID) [PMID 30824926]; GSK3B (IntAct/BioGRID) [PMID 30824926]; GTF2I (BioGRID) [PMID 30277474]; GUCY1B1 (BioGRID) [PMID 33961781]; HLA-C (BioGRID) [PMID 33961781]; HRAS (HPRD) [PMID 12867418]; HSPA4 (BioGRID) [PMID 30277474]; HSPA5 (BioGRID) [PMID 33961781]; HSPA6 (BioGRID) [PMID 30277474]; HSPA8 (BioGRID) [PMID 21911421]; IFI16 (BioGRID) [PMID 30277474]; INPP5D (BioGRID) [PMID 30277474]; IRAK1 (BioGRID) [PMID 21911421]; KCNG1 (BioGRID) [PMID 33961781]; KDM1A (BioGRID) [PMID 30277474].
TLR9 interacts with LRRC3 (BioGRID) [PMID 33961781]; MAPK8IP3 (HPRD) [PMID 12941697]; MAX (BIND) [PMID 12808131]; MCMBP (BioGRID) [PMID 30277474]; MICAL1 (BioGRID) [PMID 30277474]; MSH3 (BioGRID) [PMID 30277474]; MTDH (BioGRID) [PMID 30277474]; MTHFR (BioGRID) [PMID 33961781]; MYD88 (BioGRID) [PMID 15107846, 21911421]; MYO1C (BioGRID) [PMID 30277474]; NCK1 (IntAct) [PMID 17474147]; NFYA (BioGRID) [PMID 30277474]; OGT (BioGRID) [PMID 30277474]; PAK2 (BioGRID) [PMID 30277474]; PALD1 (IntAct/BioGRID) [PMID 21903422]; PDE3B (BioGRID) [PMID 33961781]; PDZD8 (BioGRID) [PMID 33961781]; PES1 (BioGRID) [PMID 30277474]; PIP5K1A (DIP) [PMID 27398910]; PRKCD (BioGRID) [PMID 30277474]; PRKCZ (BioGRID) [PMID 21911421]; PSMD14 (BioGRID) [PMID 30745168]; RAB13 (BioGRID) [PMID 35343654]; RAB1A (BioGRID) [PMID 35343654]; RBMX (IntAct/BioGRID) [PMID 30021884].
TLR9 interacts with RNF115 (BioGRID) [PMID 35343654]; RNF216 (BioGRID/HPRD) [PMID 15107846]; RNH1 (BioGRID) [PMID 30277474]; RYBP (IntAct) [PMID 34316702]; SIGIRR (HPRD) [PMID 12925853]; SIGLEC5 (IntAct) [PMID 25187624]; SIGLEC6 (IntAct) [PMID 25187624]; SIGLEC9 (IntAct) [PMID 25187624]; SMARCA5 (BioGRID) [PMID 30277474]; SNX14 (BioGRID) [PMID 33961781]; SRC (BioGRID) [PMID 21911421]; STK11IP (IntAct/BioGRID) [PMID 21903422]; STUB1 (BioGRID) [PMID 21911421]; STYX (BioGRID) [PMID 27432908]; SYK (BioGRID) [PMID 23962979]; TBK1 (BioGRID) [PMID 21911421]; TLR1 (HPRD) [PMID 12600829]; TLR8 (IntAct) [PMID 17040905]; TMEM63B (BioGRID) [PMID 33961781]; TMPO (BioGRID) [PMID 30277474]; TNFAIP3 (BioGRID) [PMID 30277474]; TOLLIP (IntAct/BioGRID) [PMID 21903422]; TPRN (BioGRID) [PMID 30277474]; TRAF3 (IntAct/BioGRID) [PMID 21903422]; TRAF6 (BioGRID) [PMID 21911421].
TLR9 interacts with TRIM69 (BioGRID) [PMID 21911421]; UGGT1 (IntAct/BioGRID) [PMID 21903422]; UNC45A (BioGRID) [PMID 30277474]; UNC93B1 (IntAct/BioGRID) [PMID 21903422]; UPF1 (BioGRID) [PMID 30277474]; XRN1 (BioGRID) [PMID 30277474].